Organism: Mus musculus (genes given as human orthologs)
Source: Harmonizome dataset ChEA Transcription Factor Binding Site Profiles (part 1 of 2)
Set type: transcription factor binding site profile
Association: gene-transcription factor binding site profile associations from low-throughput or high-throughput transcription factor functional studies
Measurement: association by data aggregation

Genes (4025):
YBX1, SOCS2, SLC11A2, SPAG4, SRSF7, MIGA1, ENKD1, LRRC9, CEP57, TOP3A, HRAS, RAB39A, GMPPB, AURKB, NGFR, ZNF761, PPP3R1, OGDHL, ABT1, HPCAL1, ADAM19, MYBL2, ZNF664, DSEL, SUB1,
GPN3, MTHFR, TOB1, GPR135, PRMT9, ARL6IP1, RNF34, ZIC3, ARHGEF17, RSL1D1, SMYD5, NAE1, ZNF622, STMN1, ZFAND6, ASNSD1, HIF3A, TBC1D17, LMAN1, UBA5, SOS1, EVL, BST2, UGGT1, PPIA,
ZC3HC1, SLC5A11, ZNF565, FTSJ3, LYN, ADIPOR2, FAM110A, PKP4, F11R, OOEP, SNX15, CCDC150, ARHGDIA, SDC1, TMEM238, KATNAL1, ZNF280B, SMPDL3B, ACTR6, IPO11, STK31, MRPL42, SAC3D1, CLCN3, TNFRSF1B,
IFITM3, CHAC2, PAK1IP1, BCAT1, MMRN2, UTF1, RNF114, KBTBD6, PELP1, ZCCHC10, LRRC27, RABIF, TM7SF2, EEF1G, ANXA7, RPS6KA5, CNIH1, USP9X, NAAA, RAD51AP1, SUMF1, RACK1, WDR45, PCF11, TDRP,
EIF1AX, SUCLA2, HYPK, SPAG1, DECR1, API5, DLAT, HPS3, FEN1, ACY1, FDX2, CCPG1, HIBCH, SGF29, ISYNA1, KRTCAP3, PBDC1, SOX4, NCK1, CDAN1, RPL11, UROD, LDB1, CRK, AP1S1,
NET1, PEX1, SAMD8, ORC5, NISCH, ADHFE1, RNF125, EME1, TM2D1, TMEM11, TRIM33, ODR4, DBT, ASB3, PELO, KYAT3, DPM2, CYB561D1, PCBP1, MAD2L1, NT5M, LARGE2, DHX57, H4C14, SLC30A9,
SNIP1, ATCAY, SFN, MRPS18B, BRK1, RUVBL2, IBA57, DNAJC16, RRM2, NDUFB10, TSKU, APOOL, SIRAL1, PRDX1, TONSL, PDCL, LYRM9, ADSL, SPPL2A, SERPINB6, COMTD1, BTG2, WBP2, WDR74, SOCS1,
ZNF688, ZNF563, CFAP126, MAPK1, MTHFD2, TBC1D14, GTF2IRD2, ZC3HAV1L, RSBN1L, SEC23IP, NSMCE3, MEA1, RBM39, MCFD2, AARD, CSE1L, ALS2, HUS1B, USP14, UQCRC2, GGTA1P, RPS6KB1, RPS24, ASCC1, ECHS1,
MPC1, FTH1, L1TD1, KDM6B, KHSRP, LOC101929327, CRBN, OSGEPL1, GNS, PDLIM5, SFXN2, TRAPPC13, ARL5C, SNAI3, PAIP1, HEBP1, PUF60, SLC25A30, FAM114A2, RRAGB, KLHL11, PRPS2, AUNIP, SGK1, LRP12,
GAREM1, MRM2, CCT4, PPM1B, SEC61A2, PON3, TRMT5, ZFX, ERG28, PNRC2, APLP2, ZBTB8A, ZNF471, MAGOH, DHX16, GCSH, PNKP, ACLY, KIF23, PAF1, DHDDS, HK2, IKBKG, ABHD6, PPP1R7,
CACTIN, ERCC6L, CHKA, COMMD9, PPP2R1A, MARCKSL1, FRA10AC1, MTMR9, SND1, ABHD10, ZNF445, FAM81A, ACAD9, ESRRA, SLC19A2, MMGT1, PCNA, TPMT, DDX1, RBCK1, TMBIM1, MRPL58, PTRH2, TRIM72, ERICH1,
C19orf53, NFATC2IP, MPZL2, PCIF1, LSM5, C21orf91, MAPK3, STK38, H1-0, GLG1, ANKRD9, SPNS1, METAP1D, RAB22A, SOAT2, HES6, CRIP2, MRPL33, ADI1, SMAD7, IGBP1, SUN1, STN1, NANOS1, HINT2,
SYNJ2BP, PAPOLG, DIS3, SKIDA1, HSP90B1, H3-3B, PMVK, DNAJA3, CARS1, SANBR, ARMC5, ACADM, GADD45A, PTPRK, GTSF1L, GTF2H5, ZSWIM1, CNNM3, STXBP6, YDJC, NT5C2, STX3, ZC3HAV1, ANXA4, PAOX,
VKORC1, ADGRV1, OCIAD1, ANKRD28, WDR20, SLC4A11, EXOSC1, RBM18, SLC68A1, STARD5, MLH1, CCSAP, TDP2, TADA3, BOD1L1, DIMT1, PNPLA2, H2BC15, ATG16L1, NPAS4, TAF11, BCDIN3D, DPM1, PGAM5, TUSC2,
FECH, TMEM63B, FBXL3, RBM3, FAM120B, RBPMS2, SARNP, SLC35B4, NRARP, POGLUT2, COASY, LSM12, TLK1, LIN9, IER3, TEK, ASB6, AKAP8, MRPL44, EBPL, ARL6IP6, RFK, SPC25, CITED2, PLXNB1,
ATAD3A, TXLNB, SLC26A8, ALG2, NUDT5, ITM2B, UBE2A, XRCC1, TBC1D5, RMND1, TAX1BP1, OSTC, TEP1, SLC30A5, SLC66A2, C9orf78, SCAMP4, PLPBP, CEMIP2, TMEFF1, CHD4, RSRC1, DDX20, PEPD, SERTAD2,
MLEC, SLC71A1, MIER3, ZNF518B, ACAD10, LYPLAL1, SLC25A10, NME1, NIT2, RPLP0, DDX23, SENP1, PRDX2, CHORDC1, INTS3, COMT, DNAJC18, EBNA1BP2, MTERF3, DPH7, HUWE1, UBE2R2, NDUFS7, UEVLD, MRPL47,
C3orf62, ITPR1, NAT8, GTF2E1, CCDC61, ETHE1, GEMIN4, SH3BGRL2, TRMT112, SEC13, GOSR1, DHX8, COX14, PARP1, PIPOX, DHX15, CDK1, APLP1, TVP23B, MEX3C, POFUT4, E2F3, MBD4, RFXAP, KIRREL2,
BZW2, USP40, IQCC, FBXO38, TRIM11, STXBP3, PARP12, SSBP1, EDC3, RNF10, MTRF1L, SUSD6, RPL31, GTF3C6, HIKESHI, FBXO46, POLR2C, FOXJ3, MAPK8, DTL, ETS2, ARL16, TMOD3, IFRD2, KIF2C,
PFKFB3, HSPA5, MRPS24, PSMF1, YIF1A, DDX19A, TPP2, MRPL23, MED24, P3H3, ATP5MC3, TMEM245, RCN3, KLF3, PTGES3L, RPRD2, SARS1, RIMOC1, CHERP, ATP5F1C, EGR1, SF3B3, ZNF175, ATP6V0E1, ZNF205,
NAT10, DTX3L, BAG2, ZDHHC13, POLR1D, CCS, MTX2, CYB5D2, MRI1, PWP2, FNBP1, GSTZ1, MASTL, RANBP1, POLR3E, RALGAPA2, TLR2, PCED1A, GTPBP1, JMJD8, TYK2, TOPORS, DTD2, NUPR2, LUC7L,
CEP41, TBC1D10B, NDUFA1, MRPL41, CPT1C, DNAAF5, FLAD1, PPIE, SUMF2, LY6E, DDX3X, MED7, HNRNPA1, SLC38A4, PHF5A, KIF4A, EFTUD2, RRM1, WDR36, BLOC1S1, SRSF3, GFER, HCFC1R1, TRIM6, SCLY,
RBMXL2, WHAMM, KICS2, GLYR1, S1PR3, SLAIN1, MSN, ZFP2, GPR180, MRPL17, CDCA8, PTEN, NDUFV2, NUDCD3, ARHGAP8, INTS8, BSG, DERA, TMEM86A, RBX1, RBPMS, RNF138, RAB3IP, PYCR2, H4C3,
MED28, GNL2, MOV10, H2AC8, CCDC71, THOP1, ATP5ME, EXOC3L1, KIT, CCT5, UCK2, LENG9, SPRYD7, PHLDA2, ZPBP, TOMM70, LDHB, FBXW7, LARS2, SLC35B1, MRPL2, SPTLC1, H2BC27P, ATXN10, PRELID3A,
SPTAN1, LIPT2, SLC2A1, TIPIN, LRRC8D, ABHD11, ZFAND5, TAMM41, RCN2, BAG5, UVSSA, FAM117A, NELFB, NOTCH2, AGFG1, AP4E1, NRN1L, TUBE1, ARHGEF18, MCRS1, MCM6, PRKAR1A, ATXN3, PRMT6, PMPCB,
RACGAP1, PIGF, ABRAXAS1, MAGEH1, TIPARP, CALCA, TMEM88, PAIP2, YARS1, EXO1, EIF1AY, H2AC25, FUT9, GGA1, CENPQ, BHLHE40, MOSPD1, RHOT2, RPS18, FCHO1, CUL5, NOPCHAP1, EMC6, ESCO2, TAF7,
TMEM41A, CHPF, KEAP1, SNAPIN, CENPO, DENND5B, RAD51D, TSPAN31, SCAMP5, KLHL7, GASK1B, NAPA, SNED1, UAP1L1, SDR39U1, MYC, H3C3, SLC9A5, NBR1, C9orf85, SLC25A19, JUP, EPHB4, RUSF1, HSPD1,
STEAP2, HACD3, LRRC20, PLK1, GRPEL1, SNX8, TEDC1, DNM2, NDUFS6, TMX3, RBM41, CEP15, FAM3A, DUSP11, UBE2B, CEP57L1, ESPN, TSPAN15, PPP1R15A, NCK2, MMACHC, ECD, PARK7, KIF22, FASTK,
LAPTM4A, UBE2Q2, EIF4A2, C3orf38, DNASE2, NEK3, DUSP28, PHB1, SEH1L, MCCC1, DENND10, RSRC2, PES1, DUS4L, NUCLEOLIN, SETX, HEATR1, TRNAU1AP, DCAKD, AURKA, UBE2L3, GINS4, RPL18, USB1, KCNK5,
TIMM29, RAD23B, DMWD, KATNBL1, NOCT, NEK7, ZBTB7A, RPA2, SLC25A13, HAS3, EIF3H, PRKCI, WLS, B3GNT5, ATP6V1B2, PI4K2A, TOB2, CKS2, SCYL2, TMIE, ATF6, AGPAT4, ATP5IF1, PIAS1, H2BC13,
KLHL9, NUBP2, XTBD1, RPL12, TSC2, MKRN3, AZIN2, PSME3IP1, SLC71A2, IFT52, HORMAD2, KLF2, CDK2AP2, UBE2Z, REST, ZMAT2, RNF141, ZNHIT6, MNAT1, MTCH2, KLHL42, HARS1, MTRF1, SEC14L4, DYNC1H1,
ARK2N, EIF2S2, BUD31, WDR41, FARSB, MRPL11, TPRN, GLUD1, MRPL3, THRAP3, TMEM256, CREBBP, SERPINI1, NDEL1, GDPGP1, PRR3, ZFP57, P4HA1, HMGN1, MAPK11, CYB5B, BAIAP2, TTC5, ITFG2, XRCC6,
ZBED5, SMUG1, PARL, HNRNPH3, POLR3H, AGPAT2, RTCB, C7orf25, CKS1B, ZNF219, TAF15, AARSD1, RPL15, POLR1B, WDR47, MCM7, ZDHHC17, GPATCH11, TAB1, RSBN1, ST6GALNAC2, QTGAL, PPP3CB, RPS14, NDRG1,
PCYOX1L, AFG3L2, GABBR1, TENM4, SUGP2, MMAB, LAMP1, INA, COA5, ERCC6, CDIP1, AK2, H2BC17, FHL3, CCT3, ZC3H8, MRPS30, FBXO22, RNF144A, CDK5RAP1, ZNF280D, CALM2, SLC9A1, PLK2, NUBP1,
SCRN3, KLHDC7A, TXNDC15, WSB2, TMEM18, ZSWIM3, HMCES, TUBB2B, EIF3A, SF3A3, STYXL2, CFL1, ZNF799, SMS, CASP3, RICTOR, KLHL26, EEF1AKMT1, MKRN1, BRPF3, IFT20, CCNC, PLET1, TUBB4B, MED16,
TOMM40L, CCDC117, VAPA, GPAA1, MND1, IDH1, LCMT1, COPRS, TMEM14A, CISD1, H3C7, LTA4H, GORASP2, SIN3B, NDUFA12, PM20D1, PRPF8, TRNP1, TIGD2, KLHL24, HP1BP3, AMMECR1, HNRNPA2B1, HSPA2, TOR3A,
TRIM35, ASAP3, NUDT21, KLHL20, TP53INP2, CMTM3, COX7A2L, BCL2L1, MLST8, PLLP, ZNF717, TJP1, MRPL55, TASP1, ETV4, HMGB2, ESF1, TIMP2, ABCC6, UFM1, MREG, COG1, PIR, VRK2, H2AC12,
UTP23, PRRC1, ZYG11B, FMO5, STOML2, ZNF91, H1-1, CARHSP1, PANK2, TACC3, COPS8, CEP72, GSTP1, MAGT1, MED26, SIAH2, ENG, DNAJC8, ENY2, RCC1, JADE2, SMARCB1, EIF2AK4, ATAT1, SECISBP2,
EEF1E1, INAVA, MESD, CERKL, EIF4H, FBXO28, S100A10, FBXL20, RPS28, TM2D3, SMAP2, PDHX, TLCD5, RLIM, ZNF324, AHCYL2, DYNC1LI2, BID, LITAF, THUMPD1, UBQLN4, NME2, ADM2, LIMK2, ATF7IP,
RPS9, BAG6, TTC21B, NMT1, SLC39A10, CEBPZ, CDKL5, TXNDC17, AHNAK, MSC, GLB1, MAGED1, EPC2, FAM120C, DENND4C, H1-6, NDUFA2, LSM4, RAB11B, SCARB1, MPI, OGFOD3, PIRT, ASPM, HSD17B10,
VWA1, RRP9, FUS, HDGFL2, CNTROB, ZNF462, CMC2, NDUFA3, ZNF653, BRF2, FAM168A, NT5C, RRBP1, CRTAP, UBE2K, CSNK1G1, EOGT, SPCS3, SHISA5, NUDT4, RPS12, CDK18, TTF1, ATP9B, NUSAP1,
PELI1, SIGIRR, RPL37, MICU1, LPCAT1, UBAP2, DNM1L, FAM53C, H4C12, SH2D4B, PHF20, DDX41, SSX2IP, NCKIPSD, RHPN2, SCAI, PEX26, PRPF4, ANAPC1, EEF2, LRP2, EXOSC9, PRDM1, B3GNT7, TCP11L2,
C11orf91, ZFP36L2, UQCRC1, MEST, MTMR3, ACTR1A, NDN, TRIM59, ALDH4A1, ELAC2, TPD52L1, RPL19, DUS3L, GALNT1, DNAJC5, EMC3, VAMP1, ACTR5, NUP42, TMEM177, NR1H2, CENPM, RRP7A, CREBZF, VANGL1,
SLC25A33, FBXL15, ARHGAP28, NMD3, SLC35B2, MANF, SIAE, PECR, ATP5MJ, RMC1, PSMG3, TESMIN, PEG10, DUSP7, FBXW9, UTRN, MZF1, F2RL1, SHMT2, TXLNG, RBM48, NDFIP1, DXO, LSS, RPS21,
B3GNT9, TANC1, SNAPC4, SPTB, TRIM26, RING1, UHRF1, COX7C, TAF1D, RPL10, HSPA9, COX15, MARS1, ACTR8, PFDN2, PITPNA, PPP1R12B, NDC80, IMPACT, PSMB3, ISOC1, CTSA, GNAI2, ANKRD27, SYCP3,
FRYL, ZNF623, GANC, IFITM2, GDF15, CD9, GNB5, SMPD4, GPR108, UVRAG, SCAF11, ATIC, DET1, UFSP2, HDAC2, NOL7, TIPRL, RPL30, DDX11, POLE2, HEATR6, ZNF790, PFKL, OIP5, TEX19,
CENPT, DCTN3, ERI2, RFC3, LTBP4, ATG2B, ZSWIM9, ZMPSTE24, PRUNE1, HNRNPL, DUSP1, SLC30A7, PDCD5, ATXN7L3B, FAAP20, H2AC1, ORC3, SDF4, ADRB2, UBE2T, AGA, ERO1A, NUDT19, ARMCX1, USP19,
LRRC58, RPS27A, ZNF613, DTX3, TJAP1, MTX1, BRPF1, PRCC, DNAJC10, TANGO6, FNDC10, SLC25A53, RPL28, SYN3, DOP1B, ZNF438, MOSPD3, TAF1C, TAMALIN, SRP72, PLAGL2, SLC7A6, RPL18A, ANAPC7, MSRB2,
PRKDC, SCAMP3, TBCD, TLNRD1, DHRS7B, NDUFS2, DOLK, PTPN1, BIK, LGALSL, XYLB, GRK6, H1-2, CBR4, SPIDR, ZNF473, CNOT10, PYCR1, RAVER2, CCNE2, SNRNP48, E4F1, DPP4, SCLT1, NENF,
TMBIM6, ZMYM6, TBX20, PHAX, NPPB, TMEM209, MRPL45, KAT6A, ZNF184, SEC22B, RABAC1, HTRA2, SKIL, EIF2AK2, ATXN7L2, BET1, VBP1, EYA1, RNF170, CARD19, ACYP2, NUDT3, SLC38A12, IMMP2L, GPN1,
MRPL4, MARK2, APAF1, CHKB, CDC25A, GTF2E2, IST1, ACTN4, NFYA, CDH1, TMX4, STX1A, P4HB, PIK3IP1, MTARC2, PCTP, CSRNP1, MTHFD1L, PIGN, NDUFA10, ZNF428, TLCD1, RNF216, PSMC3IP, CACYBP,
YTHDF2, CENPB, CPT1A, SGPL1, KAT14, MYO5A, LNX2, NGLY1, FKBP4, KTI12, METTL27, CDNF, MYL12B, RPL10A, PSMG2, AMT, SART3, INTS6L, PDHA1, COX17, ZNF329, TCEAL8, TNRC18, CXADR, TFAM,
REXO4, RBM14, LFNG, YEATS2, DCTN2, ZFHX3, SORBS1, RNF25, RBM6, INO80C, RPL37A, MAP3K2, BLZF1, VPS37A, SDHC, TMEM87B, RNF41, CCNL1, PSMD12, LPCAT3, ARHGEF10, CNPY2, ERAS, PDP2, SOD1,
GFUS, TSGA10, PSMC6, MYNN, ST13, FZD8, CLP1, SYAP1, CLK1, CCDC134, MCM9, SAMD10, TTC12, MSH2, ASRGL1, ANKRD37, CETN3, TCP11, GPX1, SNU13, RPL35, CLASRP, CNBP, C1GALT1C1, RNGTT,
RNF113A, PIGA, WNK1, TACC1, RNF38, SNX12, UNK, PXT1, TBC1D15, RANGAP1, AKIRIN1, SPOPL, FARS2, JUNB, SLC48A1, E2F7, KCNJ2, SUMO1, TRIB3, COG7, FIRRM, PIGV, LAMA5, BCKDK, AAR2,
TKT, ZNF317, MRPL50, TMEM33, NCSTN, CCN1, LRIF1, TRIM54, SKP1, PPIC, RMI2, BCAS3, RFC2, CDCA7L, OPA3, CDK5RAP3, NEMF, VPS13A, CCDC124, UBE2G2, CEPT1, SLC35A4, PLK4, CBX1, UTP15,
RANBP2, SUPT6H, PLS1, SLC25A17, JAK1, RAB5B, INTS14, TRAPPC12, PLEKHM3, BTF3L4, PLPP3, TK1, SMOC1, AKR7A2, CNOT3, THAP1, TSN, KRR1, MPV17, MTRES1, CHST10, SURF4, VPS13C, CAPNS1, USP11,
VTA1, ZNF426, SDHAF2, OAZ1, NOL11, MRPS6, THEM6, TOE1, ZNF346, RPL36AL, TRMT1, KNL1, CBY1, POMK, AQR, SLC7A3, CTSD, GALM, TEF, OSBPL11, MINPP1, AKAP8L, CBFA2T2, ACBD4, COX5B,
RPF1, TNIP1, WDR44, EEF1D, ZNF296, PSMA3, PLA2G7, IDI1, TMEM123, HNRNPU, CAMKMT, SERBP1, SEC62, COQ3, SOX2, GPT2, EIF2B2, LAS1L, PIGQ, IRF3, LARP4B, AHSA1, GTF2A2, G6PD, EXT1,
TRAPPC5, SLC38A9, MCAM, ELL2, NSMCE1, RTEL1, RPS10, SLC16A1, CCN2, PPT1, ACVR2A, WDR31, YJU2B, AGPS, ATP1B3, ACAA2, PHTF2, SUV39H1, THRA, MTPAP, ALPL, FXN, HSPA13, MRPS17, SRSF5,
ZNF593, SUSD2, SPG7, UBE3D, SRD5A3, VEGFC, EIF3G, NIPA2, SLC1A4, WDR37, RPL24, GALK1, GPATCH1, CAD, EIF5A, RENBP, WDR91, CDCA4, GANAB, ZFP42, CAPZA2, CALR3, RPL27, PIK3R4, TMEM192,
TTC4, PPM1N, APBA3, FAHD1, NR6A1, FZD2, LRIG2, FRG1, BIRC3, ENSA, PIGU, RPL41, UBE4B, ARAP1, CTSB, CLU, HNRNPR, COPZ1, HSPA4, FANCL, DNAJB9, ERF, ENTPD5, PSMD7, MXRA7,
SLC15A4, CCNQ, ABTB2, SLC27A3, PAPOLB, GTPBP4, CPSF1, VPS25, POLI, POLN, SMARCAD1, MOB2, CRNKL1, DEGS1, KIF20B, EXOSC8, LASP1, IDNK, EED, DDX55, TLE1, ARL4A, GET1, GMPR, ABCC4,
ZNF367, TSPAN32, CHRAC1, STC2, MATR3, FBXO27, ALDH9A1, GATD1, DNAJC24, HDAC3, PIP5K1A, RPS20, RPL23A, TUT1, TCEAL9, KPNA6, RNF168, MBTPS2, NDC1, TIA1, TMEM128, G3BP1, E2F8, RPS23, GNMT,
PTDSS2, DNAJC12, AP5B1, TXNDC5, PPP5C, GIGYF2, BMERB1, ACOT1, CTPS2, AS3MT, PDCD10, LIN28B, NUDC, CDK4, S100A6, UBE3C, MDH1, RND1, GNG13, NSUN6, MKKS, HSBP1, SF3A1, TYW1, POLR2F,
FBXW10, VPS26A, INTS13, TTC14, TMEM97, NUDCD2, AP3D1, SLC25A22, EXOSC3, STK4, BPTF, DPF2, FGF19, UIMC1, CCDC97, U2AF1, NXT1, CPLANE2, ACTG1, GTF2H2, PLAUR, ATP6V1G1, MSH5, BAX, ASS1,
PRDX6, RFC5, TMSB4X, KIDINS220, NUP88, IRF6, RAD9B, ASPH, LPAR6, HADHB, TMEM94, FARSA, HDDC2, VPS51, THOC6, SLC19A1, GGCX, NDUFA6, ESS2, EIF3B, DDX54, ENDOG, ACTL6A, ZNF248, DNAJA1,
RANBP3, COA7, MORF4L2, RPS3, ACTR1B, DCBLD2, HNRNPF, CTBS, CNOT9, RPS7, PGM3, VPS41, TOMM6, BCAS2, KANSL2, ATP6AP1, C1orf174, RLIG1, MDH2, RLN3, SHPRH, ZNHIT3, CFAP298, ITCH, CHEK2,
PDIA6, DHX40, PIKFYVE, XKR5, FGF4, SMIM12, HIVEP1, RASD1, RTL3, SMTN, TMEM126A, TMEM102, TTC9C, NUCKS1, POLE, MAP1B, POLR2G, ESRRB, TARDBP, NUP98, UBFD1, AKAP12, SMARCE1, TIMP1, ECI1,
SLC33A1, APLF, NEK8, PRC1, TRDMT1, H4C11, CYREN, MED15, CKB, ACADS, H2BC3, TARS3, HSD3B7, FBXO7, DUSP9, SLC20A1, RRP15, MOG, SSB, GPR4, RDH14, ZC3H12A, BRI3, TMEM216, CHST12,
ZFP36, PRMT3, PCK2, USP7, NR1D1, BRAT1, EXOC1, CISH, RNF146, HTT, NUP153, PRPSAP2, ADCK5, ADSS2, SEC24D, RPP14, NUBPL, ERLIN2, PRMT5, NCOA5, LYAR, TRH, CHMP3, HMBS, ABCF1,
CLDN12, TESK2, GGPS1, CTNS, LDAF1, PRKCSH, TOP1, CCDC116, PIGH, RPP38, TGIF1, MAOA, ADAT2, ELF3, TNK1, GSTM1, CTPS1, UBAP2L, GSPT2, RTN4IP1, ATAD2, HS3ST3B1, GALT, DDAH1, RPL17,
MIDN, RIOX1, TMEM138, SLC17A5, SRSF2, UTP18, TMEM160, SNX18, SFPQ, TRA2A, DMAP1, RABGGTA, EXOSC2, RXYLT1, GFM1, CPNE1, COX16, CHIC1, TIMM8B, DDX18, RBM10, INIP, CIAO1, ZRSR2P1, CLDN4,
UFC1, TMC8, GLT1D1, RNF6, GOT1, PAN2, SKA2, BOLA1, MAU2, CDC23, COBL, ALDH5A1, MMP11, RNF44, CDC5L, ANP32A, YIPF1, MAT2A, TFG, LAMA1, CCDC91, RPL22L1, CTBP2, NCAN, COQ6,
TBL1XR1, TMEM80, RPLP2, ACADVL, PEX2, TSC1, SNRPB, LDLRAD3, RNF166, AATF, ALG3, TMEM231, RAB34, SNN, THAP4, MAP4K5, TBX3, TRIM41, BAZ2B, LETM2, TCERG1, CLIC1, NOL9, R3HDM1, TSPYL2,
PHC3, PDCD2L, OGDH, CXCR4, FPGT, VPS39, EEF1A1, PCOLCE2, RRP8, ACBD3, PPCDC, SLC1A3, MRPS28, MGAT5, NQO1, MED10, CRADD, MRM1, TICRR, HEXA, SYT14, CD38, RPS15, TOM1L1, ABCB8,
CCT2, FOXR2, IER2, TPBG, EMP1, FAU, SF3A2, UHMK1, RNPS1, H3-3A, NOP10, RCBTB2, DCAF11, SLC39A4, CTNNAL1, DHDH, ZNF707, RNF181, PEX11A, PICALM, MRPL48, HNRNPM, CITED4, GABRE, CDK2AP1,
GPCPD1, KHDC4, SNX14, TPP1, DARS1, CENPH, RPE, HAX1, MRPL1, ARRDC3, PRDX3, DDX6, NUFIP1, SELENOO, TIMM13, EARS2, TTC1, PPARGC1B, AGK, ALAD, EIF3F, ZSCAN12, MRPL13, TUBB2A, XKR7,
ZFAT, LRWD1, POLG, SCAND1, CYP4F3, RIPPLY1, GPR107, AQP3, TM9SF4, ZNF7, EIF2S3, UBE2C, PGK1, EAPP, GTPBP8, APBB3, COQ10B, RP2, XRCC2, PUS7, POLD1, PUS10, BLTP2, SRA1, EPHA2,
TUBA1B, TMEM38B, RPL32, WDR75, DKC1, M6PR, PRELID2, XRCC3, AP2M1, MED9, SAFB2, ZCCHC3, CIBAR1, NEK1, HYI, TRIM28, H1-10, SPDL1, NRIP3, ATP5F1E, RTN3, CALR, TPI1, NONO, MTERF4,
CFL2, TPT1, DCTD, LSM6, HADH, SASH1, PHLDA3, CASD1, SLC26A11, CLSPN, BTD, EID1, DNAJB2, ZC3H7A, KLHL12, STRADA, EPDR1, RANBP17, MDK, ZNF250, MRPS15, SPAG16, MTA2, CD320, SLC2A3

Set: E2F1-18555785-MESC-mouse
Study: PMID:18555785
